# 21152935-TableS2

Organism: Homo sapiens
Source: Harmonizome dataset GeneSigDB Published Gene Signatures
Set type: PubMedID
Association: gene-PubMedID associations by PubMedID of publication reporting gene signature
Measurement: association by data aggregation

Genes (77):
STMN3, GIPC2, SLC6A19, SEC14L2, CDX2, TNC, DLL1, NR1H4, GJB1, IFNLR1, SULT1B1, CST6, GUCY2C, SLC3A1, ABCG8, CALCB, SLC5A9, APOB, CDX1, PRAP1, MLPH, MOCOS, ANKS4B, AMN, CBLC,
HGFAC, CGREF1, PLA2G12B, CCL11, SOAT2, GATA5, ADRA2A, SNCG, DEGS2, SST, SLC25A20, MOGAT2, DIO1, ANK3, TNFRSF11A, ATOH1, TSPAN1, ARHGAP8, ST14, FOXA3, MMP15, PKP3, GAL3ST1, FAAH, ACOX2,
SEMA4G, SIGIRR, TMEM125, SLC25A34, SLC30A10, GPA33, PLCH2, MMRN1, CPM, GUCA2A, STIMATE, ARHGEF16, NKX2-3, PROZ, IHH, VIL1, CLDN3, ALPI, SLC37A1, PPM1H, RSAD2, APOA4, TM4SF4, PYY, SCG2,
HOXB5, COTL1

Study: PMID:21152935
Link: http://genesigdb.org/genesigdb/signaturedetail.jsp?signatureId=21152935-TableS2
